Oxazolidin-(2Z)-ylideneamine
Homo sapiens, Probes & Drugs

Targets (4):
- NOS2 (nitric oxide synthase 2): biochemical pActivity 5.1
- CHRNA4 (cholinergic receptor nicotinic alpha 4 subunit): biochemical pActivity 4.01
- NOS1 (nitric oxide synthase 1): biochemical pActivity 4.47
- CHRNB2 (cholinergic receptor nicotinic beta 2 subunit): biochemical pActivity 4.01
